GO term: histone H3K14 acetyltransferase activity
Species: Candidozyma auris
Database: Gene Ontology annotations
Description: Catalysis of the reaction: acetyl-CoA + histone H3 L-lysine (position 14) = CoA + histone H3 N6-acetyl-L-lysine (position 14).
Identifier: GO:0036408
Synonyms: histone acetylase activity (H3-K14 specific); histone acetyltransferase activity (H3-K14 specific); histone H3-K14 acetyltransferase activity; histone lysine N-acetyltransferase activity (H3-K14 specific)
Parent terms: is a histone H3 acetyltransferase activity
Aspect: molecular function
Evidence codes: IEA electronic annotation; IMP mutant phenotype

Genes annotated directly (1):
- GCN5 (histone acetyltransferase GCN5): enables, IMP PMID:40394068; IEA
